Organism: Homo sapiens
Source: Orphanet rare diseases and associated genes

Associated genes (1):
- TRAPPC11 (trafficking protein particle complex subunit 11): disease-causing germline mutation(s), PMID:23830518

Disease: TRAPPC11-related limb-girdle muscular dystrophy R18
A form of limb-girdle muscular dystrophy characterized by childhood-onset of progressive proximal muscle weakness (leading to reduced ambulation) with myalgia and fatigue, in addition to infantile hyperkinetic movements, truncal ataxia, and intellectual disability. Additional manifestations include scoliosis, hip dysplasia, and less commonly, ocular features (e.g. myopia, cataract) and seizures.
Identifier: ORPHA:369840
Parent terms: is a Autosomal recessive limb-girdle muscular dystrophy
